base-excision repair, AP site formation
Sus scrofa, Gene Ontology annotations

The formation of an AP site, a deoxyribose sugar with a missing base, by DNA glycosylase which recognizes an altered base in DNA and catalyzes its hydrolytic removal. This sugar phosphate is the substrate recognized by the AP endonuclease, which cuts the DNA phosphodiester backbone at the 5' side of the altered site to leave a gap which is subsequently repaired.

Identifier: GO:0006285
Parent terms: is a DNA metabolic process; part of base-excision repair
Child terms with annotated genes: base-excision repair, AP site formation via deaminated base removal (1)
Aspect: biological process
Evidence codes: IBA biological aspect of ancestor; IEA electronic annotation

Genes annotated directly (2):
- TDG (thymine DNA glycosylase): involved in, IEA; IBA
- NTHL1 (nth like DNA glycosylase 1): involved in, IEA; IBA

Further genes annotated to more specific terms (1):
UNG
